Organism: Xenopus laevis
Source: Gene Ontology annotations
Aspect: molecular function
Evidence codes: IEA electronic annotation

Genes annotated directly (3):
- me3.L (malic enzyme 3, NADP(+)-dependent, mitochondrial L homeolog): enables, IEA
- me2.S (malic enzyme 2, NAD(+)-dependent, mitochondrial S homeolog): enables, IEA
- me1.L (malic enzyme 1, NADP(+)-dependent, cytosolic L homeolog): enables, IEA

GO term: malate dehydrogenase (decarboxylating) (NADP+) activity
Catalysis of the reaction: (S)-malate + NADP+ = pyruvate + CO2 + NADPH.
Identifier: GO:0004473
Parent terms: is a malic enzyme activity; is a oxidoreductase activity, acting on the CH-OH group of donors, NAD or NADP as acceptor
